Disease: maple syrup urine disease type II
Species: Caenorhabditis elegans
Database: Alliance of Genome Resources disease annotations
Description: A maple syrup urine disease that has material basis in homozygous or compound heterozygous mutation in the DBT gene, which encodes a subunit of the branched-chain alpha-keto acid dehydrogenase complex (BCKDC), on chromosome 1p21.
Identifier: DOID:0061207
Synonyms: DBT-RELATED DISORDER; Intermediate Maple Syrup Urine Disease Type 2; Maple Syrup Urine Disease, Type 2; MSUD2
Parent terms: is a autosomal recessive disease; is a maple syrup urine disease
Evidence codes: IEA electronic annotation

Associated genes (1):
- dbt-1 (Lipoamide acyltransferase component of branched-chain alpha-keto acid dehydrogenase complex, mitochondrial): implicated via orthology, IEA based on DBT (Hsa), Dbt (Mmu)
